Organism: Homo sapiens
Source: Harmonizome dataset Reactome Pathways 2014
Set type: pathway

Genes (56):
EIF1AX EIF2S1 EIF2S2 EIF2S3 EIF3A EIF3B EIF3C EIF3D EIF3E EIF3F EIF3G EIF3H EIF3I EIF3J EIF3K EIF4A1 EIF4A2 EIF4B EIF4E EIF4EBP1 EIF4G1 EIF4H FAU PABPC1 RPS10
RPS11 RPS12 RPS13 RPS14 RPS15 RPS15A RPS16 RPS17 RPS18 RPS19 RPS2 RPS20 RPS21 RPS23 RPS24 RPS25 RPS26 RPS27 RPS27A RPS28 RPS29 RPS3 RPS3A RPS4X RPS4Y1
RPS5 RPS6 RPS7 RPS8 RPS9 RPSA

Gene list: Activation of the mRNA upon binding of the cap-binding complex and eIFs, and subsequent binding to 43S
Link: http://www.reactome.org/PathwayBrowser/#/R-HSA-72662
